Factor: ama-1 (DNA-directed RNA polymerase II subunit RPB1)
Species: Caenorhabditis elegans
Database: ChIP-Atlas target genes
Method: ChIP-seq peaks within 5 kb of the transcription start site, averaged over public experiments; at most 1,000 genes are listed

Genes ranked by mean peak score (1000):
fbxa-55, nep-25, lec-5, ZK1248.17, H41C03.3, arrd-10, ins-13, acdh-2, egg-5, hlh-27, C17C3.24, F58G1.7, R12E2.11, suco-1, rpn-8, mrps-6, pef-1, klp-12, nra-1, rpl-23A.1, rhgf-3, frm-5.2, F55D10.4, cpg-7, tim-1,
Y75B8A.23, nlp-46, lgmn-1, T28H10.2, flp-6, twk-9, C24H10.4, C24H10.3, Y37F4.3, str-208, lron-2, ZK682.7, K10C2.7, Y46G5A.15, K10C2.8, K10C2.14, srg-65, grl-18, T05C3.6, T05C3.2, srh-17, C47E8.9, C47E8.1, grd-15, vet-2,
sdz-36, msp-76, zipt-7.1, slc-17.4, T28F3.11, lgc-41, C39B10.5, C39B10.4, C39B10.3, rin-1, glrx-5, H05C05.2, glp-4, Y87G2A.16, Y55D5A.2, ldb-1, srh-63, T27E7.3, ceh-14, tsp-4, sru-13, F27C1.13, F27C1.11, W06A7.4, W02A2.8,
nas-30, T05E12.3, bus-18, tmed-1, lex-1, mars-1, K08E4.7, his-24, T08G5.3, T08G5.2, srw-20, ZK218.1, T05E12.9, memi-3, spg-7, Y47G6A.14, C05B5.12, C05B5.1, idpc-6, idpc-5, T06E4.7, idpc-4, idpc-7, ugt-25, F54B3.4,
F54B3.2, ugt-28, ugt-27, ubc-17, F58D2.4, F58D2.2, ham-2, srt-47, hrpu-1, Y69A2AR.16, cyp-14A2, cyp-14A1, del-8, eri-12, ZK546.4, ZK546.2, ZK546.19, tra-2, sod-1, eif-2Bgamma, art-1, C15F1.5, F58D2.5, nmat-2, W06A7.2,
vha-7, C26H9A.3, str-209, str-207, B0001.7, dyf-2, elp-1, nlp-4, exos-3, dhhc-12, che-13, ndub-10, F59C6.18, F59C6.16, F59C6.12, aex-6, phac-1, nstp-2, zyx-1, his-63, cogc-1, his-64, his-65, his-57, his-47,
his-66, his-58, aqp-11, dsl-6, cyp-31A2, sid-2, gfat-2, F55A11.6, F55A11.11, H04M03.12, grl-19, rcat-1, F15B10.3, nhr-122, dsl-3, glp-1, mec-17, col-115, ceh-44, rbc-2, ndua-8, Y54F10AM.15, Y69E1A.1, par-6, T26E3.4,
K02D10.4, T26C5.4, marg-1, Y41E3.19, sup-36, pho-7, ncs-6, crtc-1, T03F7.5, nsph-3.1, cest-1.2, srv-34, srd-26, ocam-1, cest-1.1, srh-47, srh-46, srh-45, his-18, his-17, frpr-13, B0403.6, srh-167, F57G8.7, ccm-2,
T08G5.15, F22G12.4, C35E7.11, Y50D4B.2, dock-11, his-54, his-53, his-52, his-51, his-22, his-21, his-20, his-19, ugt-19, cpg-20, K02D10.8, R10E4.11, srd-51, srd-50, efn-3, ptr-3, C03H5.4, C26C6.8, ckc-1, frpr-12,
cyp-13B1, F02C12.1, C29F7.1, R13A5.11, pck-2, T10B5.8, gap-3, shc-3, K11E4.1, K02D3.2, F59F4.3, set-16, drr-2, F43B10.1, C26C6.6, his-50, his-49, his-28, his-27, col-168, col-167, C12D5.9, C12D5.10, Y4C6B.3, Y32G9B.1,
col-169, Y47G6A.33, Y47G6A.22, acdh-5, zip-1, R10E4.9, trpl-4, trpl-3, unc-82, F38A6.5, col-177, F59F3.6, T24D5.3, T24D5.1, ZK105.3, Y97E10C.1, Y38C1AB.7, Y38C1AB.3, nas-6, unc-76, W04G5.7, lfe-2, Y57G11A.5, srsx-25, mdt-26,
ift-43, fut-3, C25H3.16, C25H3.15, gst-30, ZK546.5, F09A5.3, T27E4.5, fmo-1, K08C7.1, K08C7.7, hex-5, vha-19, C31C9.9, srg-21, F54D8.6, Y55H10A.2, chtb-3, ZK262.9, ZK262.8, ZK262.20, F20B6.9, Y62E10A.3, B0513.4, Y80D4G.2,
srw-134, srw-133, T05B4.9, T05B4.8, tir-1, pde-4, cmtr-1, fip-2, Y116A8C.27, ver-3, ceh-58, ceh-57, fem-2, C31C9.6, ttx-1, phkb-1, R13H7.2, T19C3.6, mob-3, mrps-27, W04G5.8, ztf-14, T19C3.5, C07A12.18, efn-4,
frm-5.1, T05C7.4, ttr-34, zip-6, dnj-3, ceph-41, ptr-20, cfz-2, Y43F8B.2, clec-193, srg-22, D2021.4, hyl-2, ptp-8, R02D3.8, arrd-25, Y39G8B.9, Y39G8B.13, Y39G8B.10, col-125, C29F4.3, Y40H7A.3, R05D7.3, sdz-4, C32B5.7,
C32B5.18, C32B5.13, wbp-11, gpd-4, C45B11.2, F13A7.7, F13A7.1, msp-152, ZK688.11, tmed-10, srz-15, irg-6, K08D8.5, K08D8.4, F48F7.5, ife-4, C05D9.4, cpna-2, sys-1, gsox-1, nhr-258, mboa-1, his-74, ccch-3, W05B10.3,
gld-1, T23G11.4, mrpl-44, mccc-2, dmsr-9, ins-16, Y39A3A.3, hsp-60, Y22D7AL.10, C46H11.3, fbxc-7, dhhc-14, F42G8.8, dyb-1, dmsr-10, glb-8, ZK688.9, npr-44, ect-2, cdl-1, csp-3, C46H11.7, pph-4.2, dmsr-12, dmsr-11,
Y40H7A.2, Y47H9C.12, sdz-18, fbxb-47, phat-1, Y22D7AL.9, his-68, his-67, alg-5, daf-19, erp-44.3, F36A2.3, eif-2Bbeta, Y47H9C.8, ubc-3, dnj-21, aprt-1, trp-1, cfap-36, srw-2, srh-36, T03D3.5, F58A4.2, F58A4.1, srh-74,
dhs-18, col-137, C45B11.6, K08D8.6, K08D8.12, K08D8.11, K08D8.1, Y49G5A.1, ncx-1, dnj-13, F54D5.9, F54D5.7, vps-34, B0025.5, B0025.4, lron-9, fbxa-25, Y82E9BR.8, Y82E9BL.3, Y82E9BL.1, cpr-3, T05B4.10, Y71F9AL.7, Y71F9AL.25, lgc-26,
nhx-2, moa-2, cdk-11.1, B0495.5, sup-17, srx-5, srbc-39, srbc-38, srbc-37, ptr-22, clec-20, bath-46, cest-4, C17H12.37, C17H12.11, C17H12.10, atl-1, hcp-2, Y37F4.4, Y37F4.2, Y37F4.1, fbxa-15, fbxa-14, Y82E9BL.18, unc-34,
mksr-1, lim-6, Y116A8A.4, F47G9.6, syx-18, snb-1, T19B4.5, srsx-22, W09D6.5, fbxa-60, fbxa-59, fbxa-22, T04C12.33, blos-9, fipr-21, fip-5, fbxc-14, srh-274, bca-2, toca-1, vab-10, F22F1.3, fbxc-17, fbxc-15, tofu-7,
fubl-2, clec-47, acdh-10, pin-2, Y116A8A.6, Y116A8A.150, 2L52.1, C06E4.2, W05B10.4, F25H2.4, F25H2.3, lys-6, F58B3.4, ZK418.2, ZK418.10, srw-35, srh-138, Y116A8A.2, osgn-1, F30B5.11, srg-7, srg-6, srg-5, srg-4, srg-2,
Y108G3AL.2, tba-5, Y116A8C.30, T02E9.6, srg-23, Y25C1A.14, F42C5.3, C06E4.8, C06E4.1, ZK470.14, ZK470.1, F20B6.6, F20B6.5, cyp-36A1, Y71G12B.22, Y71G12B.17, hil-3, lec-2, fbxa-167, phdh-1, srtx-1, srx-48, lys-5, bli-3, F42C5.4,
C17B7.9, F47F2.3, F47F2.1, Y47G6A.21, H35B03.2, cpg-18, nlp-1, ads-1, T08G2.2, cwp-4, K11D12.12, ges-1, R09B5.11, dnbp-1, E01G6.2, E01G6.1, F23H12.3, F08G2.8, B0454.6, cblc-1, eri-7, eri-6, paqr-1, aqp-7, C17B7.5,
C17B7.4, unc-53, Y92H12BL.6, Y92H12BL.5, fan-1, zwl-1, sdz-25, M116.1, fmo-2, K08C7.4, trf-2, col-187, pqn-39, pid-1, gur-4, Y92H12BR.2, C05B5.5, C05B5.2, irld-59, best-7, flp-18, cmt-1, pqn-8, C05B5.17, acox-1.2,
acox-1.1, zipt-2.4, dpm-1, glam-1, C05B5.11, ttr-17, mob-2, ZK1053.2, F09B9.5, eri-5, vep-1, C05C12.4, C05C12.1, ZC374.2, msrp-1, cpz-1, F32B5.3, str-96, fkb-7, B0511.12, somi-1, str-169, T10H9.8, idh-1, pqn-20,
hsp-12.3, F38E11.9, rplp-2.1, etfm-1, K02G10.5, fbxa-190, F56C3.7, srw-44, srw-43, srw-36, srz-102, nit-1, metl-6, C53D6.6, srz-62, F56D6.6, F56D6.21, B0261.9, taf-12, pat-3, srsx-35, spe-43, B0564.9, gpa-17, Y71H2B.8,
H40L08.8, H40L08.7, H40L08.2, sru-12, wrb-1, Y50D4A.4, wrt-4, sor-3, Y40H7A.4, Y66H1A.8, mrpl-37, lin-38, cyp-35A4, K09D9.1, hsp-12.6, ccdc-47, ZK1058.3, sre-8, F40G12.2, H40L08.9, H40L08.3, T05A8.7, T05A8.6, Y71G12B.33, pdk-1,
cup-5, R13A5.15, gda-2, lmd-3, srv-27, hil-2, F40E3.3, che-11, C27A7.9, C27A7.8, mpz-1, set-29, C52B11.5, nssp-75, R09H10.6, R09H10.3, R09H10.2, R09H10.1, srab-16, Y48D7A.1, Y41G9A.6, pola-1, fbxa-128, Y47D3A.1, pbs-4,
mrrf-1, T20F5.8, magu-3, C09G1.2, inpp-4B, tag-138, F31D5.7, F31D5.6, Y52B11A.19, bbs-5, sru-16, srd-10, Y45F10B.8, prdh-1, Y51H4A.941, gcy-34, B0524.6, mps-1, nyn-3, hira-1, nlp-56, par-1, Y57G11C.8, Y57G11C.1130, cyp-37A1,
F01D5.10, B0261.8, B0261.7, K10G4.5, srsx-19, T22G5.3, fcho-1, copd-1, dnc-6, dot-1.1, cysl-1, ifta-2, T28F3.9, T28F3.8, vps-29, srz-97, mett-10, nuaf-7, T16H12.9, hsp-16.21, moc-6, R102.1, K08C7.6, T08B1.1, T08B1.4,
srt-55, nas-29, F58A6.1, Y105C5B.1418, Y57G11C.22, gtf-2E2, Y71G12B.31, spp-12, pcyt-2.1, acdh-3, K06A5.3, nrfl-1, Y17G9B.4, F36D3.5, F36D3.4, dod-22, F55G11.8, daf-2, pqn-41, aagr-2, K06A5.2, ZK1086.2, F55G11.2, Y71A12B.10, stg-1,
idpp-2, Y95D11A.5, C14A11.2, rfc-3, prcc-1, C39E9.12, math-48, ZK250.2, dapk-1, zipt-15, sur-5, atg-16.2, aptf-1, odr-3, casc-3, col-54, F33D11.6, F33D11.2, str-163, snx-27, teg-1, rab-35, mcm-10, F36D4.4, K08F9.3,
K08F9.1, twk-14, K01D12.5, ugt-57, tsp-16, F01E11.20, nssp-80, his-40, his-38, rps-10, tmem-39, D1007.10, cng-2, sel-12, F35H12.5, str-171, aipl-1, gcy-35, clec-57, clec-227, C18D1.2, R07H5.16, cbl-1, ugt-11, T19H12.2,
flcn-1, Y23H5A.8, K10D2.8, F13C5.2, sru-23, sri-2, sri-1, F36G9.7, pot-3, rhgf-2, emb-4, egl-9, R02F2.7, R02F2.6, R02F2.5, R02F2.4, R02F2.10, F47E1.2, lsm-6, Y71G12B.13, dhgd-1, C33G3.5, C33G3.4, ugt-9, ZK1086.3,
T20B3.1, zipt-2.2, dpy-13, lep-2, egrh-2, C01H6.4, C01H6.3, otub-2, ints-13, his-8, his-7, T25D3.4, mdt-8, Y62F5A.9, Y62F5A.12, ncx-7, ncx-6, wsp-1, hgrs-1, glrx-22, F11A6.16, fbxa-71, fbxa-43, fbxa-42, Y54F10BM.6,
scrm-2, ZK1053.1, zip-2, dos-3, ceeh-1, F09E5.8, Y56A3A.41, K04C1.2, T04D3.5, col-132, clec-177, clec-176, E03H12.7, E03H12.4, mlt-2, znf-236, pgph-3, C53A3.4, C53A3.1, faah-5, snr-2, W08E3.4, nssp-5, F33D4.6, pup-2,
K09C4.4, slcf-1, git-1, F14F3.5, rpl-17, aps-3, Y48G8AL.7, nspd-5, F11G11.4, F35H12.6, ZK662.5, fbxa-83, B0205.1, glb-27, tag-325, lgc-7, Y57G11C.41, svh-1, aakg-5, F33D11.7, rpc-1, F22H10.6, ola-1, otpl-4, his-6,
his-5, his-39, F48G7.4, F48G7.13, spp-3, acr-5, glo-3, dao-4, ZC373.5, ddx-46, R08A2.9, srv-24, C55C3.8, ddo-2, F25E5.8, srg-69, F09E5.7, abl-1, hpo-32, Y105C5A.1273, C42D4.18, col-36, pudl-1, Y54G2A.48, klf-3,
F54H5.5, F54H5.3, F54H5.2, F54H5.14, F01G10.9, nhr-277, col-176, clec-80, K12H6.9, K12H6.4, asp-6, asp-12, F21F8.5, C16D9.9, C16D9.8, lin-15B, pudl-2, pqn-27, skr-16, rpn-13, let-767, C56G2.9, C41D11.10, clec-9, acr-25,
snt-5, mpst-4, gcn-1, F11G11.14, btbd-10, drag-1, nhr-244, ZK930.6, dpy-14, ZK892.6, C08D8.1, srap-1, T25B9.3, T25B9.2, T25B9.1, F52D2.7, C09E7.10, cnb-1, F55C10.5, srw-71, srw-69, pho-5, Y37E11AL.12, Y60A3A.23, pzls-1
